# cfa-miR-8796

Organism: Canis lupus familiaris
Source: miRDB v6.0
Method: targets predicted by MirTarget, scored from 50 to 100; a score above 80 is most likely real

Predicted targets, score 80 to 90 (28):
ARHGAP12, CABP7, CLASP2, CNTN4, CPSF3, DPH3, DRD1, EPHA7, FZD4, GRIA3, HOXA9, ISG20L2, KCTD8, LRRC2, LY6D, MGAT4A, NADSYN1, NIPAL4, PCNP, PSD3, SLC19A2, SLC27A6, SLC7A6, SNRNP27, TBC1D1,
TBPL1, TMCC1, ZYG11B

Predicted targets, score 90 to 100 (5):
COPS5, FRMD5, PLD5, RER1, TTLL7

Transcript models since retired from RefSeq, score 80 or more (65):
XM_005619457 XM_537432 XM_005627811 XM_005634150 XM_005634190 XM_005641171 XM_005615259 XM_014106614 XM_005634187 XM_005634193 XM_014106613 XM_853513 XM_005638069 XM_014115882 XM_856312 XM_014121574 XM_014121658 XM_005622693 XM_014121657 XM_548552 XM_014106612 XM_005620334 XM_005634191 XM_005619195 XM_005634195
XM_005619450 XM_014121569 XM_014120004 XM_014106525 XM_014111558 XM_003431776 XM_005641169 XM_005620793 XM_844298 XM_848443 XM_014121576 XM_014111610 XM_005641170 XM_005634188 XM_005634194 XM_005627798 XM_014120005 XM_005635696 XM_549135 XM_014109496 XM_005627799 XM_014107185 XM_014121575 XM_003435472 XM_005641174
XM_005638071 XM_014111609 XM_014120003 XM_005634192 XM_005627810 XM_014121656 XM_014114060 XM_005627809 XM_005641557 XM_014121570 XM_014121572 XM_005627797 XM_005638070 XM_005628988 XM_014120006
